microRNA set: activation of JNKK activity
Species: Homo sapiens
Database: miEAA, miRPathDB GO Biological process mature

microRNAs (1):
- hsa-miR-199a-5p
